microRNA set: UUACUUU
Species: Gallus gallus
Database: miEAA, miRBase Seed family mature

microRNAs (1):
- gga-miR-7463-3p
